TCTA (Homo sapiens): relations recorded in MSigDB transcription factor motif sets

TCTA has its expression controlled by AHR; EGR1; ELK1; FOXM1; GABPA; GABPB2; GFI1; MAZ; MYB; NRF1; PAX2; PAX4; SP1; SPI1; YY1.